Organism: Homo sapiens
Source: Human Reference Atlas ASCT+B tables
Organ: pancreas

Gene markers (3):
PTPRC MS4A1 CD19

Cell type: B lymphocyte, pancreas
Located in: Exocrine pancreas; Islet of Langerhans
